Organism: Homo sapiens
Source: Probes & Drugs

Targets (4):
- NPY1R (neuropeptide Y receptor Y1): agonist; biochemical pActivity 7.7
- NPY2R (neuropeptide Y receptor Y2): agonist; biochemical pActivity 9.1
- NPY4R (neuropeptide Y receptor Y4): agonist; biochemical pActivity 7.7
- NPY5R (neuropeptide Y receptor Y5): agonist; biochemical pActivity 8.0

Compound: NPY-(3-36) (pig)
